oogenesis variant WBPhenotype:0000186
Caenorhabditis elegans, WormEnrichr library Phenotypes WormBase 2018

Set type: genes associated with a phenotype

Genes (199):
Y54H5A.2, R186.8, gei-4, K06B9.2, eif-3.E, nspb-3, T07G12.8, T04A8.7, egg-5, rab-1, unc-37, cra-1, adr-1, R186.3, rab-8, egg-3, puf-6, aps-3, F10E7.3, C14C11.4, cdc-26, F40H6.6, cyp-31A2, fem-3, arp-11,
nkb-1, tiar-1, tost-1, Y75B12A.1, mrpl-45, F48G7.5, rsp-8, jmjd-3.1, dad-1, apc-11, Y51A2A.4, hmg-3, rig-6, czw-1, oma-1, mdt-19, smk-1, egrh-1, dvc-1, rsp-6, rab-6.2, F38A1.8, pod-1, T07D10.8, wee-1.3,
puf-5, cdk-1, F22G12.3, zmp-2, mbd-2, unc-32, F32D8.5, fbxa-215, Y51H7C.41, F26C11.3, pigu-1, emb-1, clec-208, cir-1, tpxl-1, aars-2, ZC376.8, noah-2, eif-3.D, fbxa-6, pcn-1, aos-1, etc-1, sqt-1, eef-2,
sca-1, C36A4.4, cbp-1, tat-5, nspb-5, top-1, gld-3, puf-7, gpaa-1, ral-1, dhc-3, plk-1, cpf-1, tkr-3, noa-1, nspb-4, spe-4, vha-12, pdha-1, mcm-6, bath-44, npr-30, Y39B6A.49, vps-45, etr-1,
mrpl-47, pigo-1, rme-8, perm-5, vab-15, mdt-6, pitp-1, mfsd-13.2, sqv-5, puf-10, spk-1, pigv-1, T02H6.3, C56A3.9, ceh-18, rps-17, nspb-1, uri-1, D2005.1, thoc-2, mdt-15, cogc-4, ucr-1, larp-1, rbm-25,
dlc-1, C56A3.10, rmd-1, F32D8.13, Y57G7A.5, folt-1, gld-1, nssp-34, ptr-2, sna-3, gpa-12, hpl-2, csn-5, ptc-1, rsp-5, oma-2, T02H6.11, sptf-3, vha-8, pigk-1, apc-17, F35C5.3, K10F12.6, nspb-2, spe-5,
sec-24.2, F37C12.14, Y54G2A.15, bcas-2, cogc-2, spin-2, dgtr-1, ifet-1, W02A11.6, hrpa-1, use-1, sec-5, nex-3, egg-4, R09E10.6, pap-1, atln-1, ins-17, txdc-9, cyb-1, top-3A, erh-2, trd-1, hrpr-1, ima-3,
elo-5, F59H6.3, rpb-11, pgm-3, kgb-1, T01C3.11, emb-8, tag-335, sec-23, Y41E3.1, dss-1, F21D12.2, ints-6, algn-2, egg-6, syp-1, nhr-112, perm-1, unc-62, Y48E1B.17, gls-1, F55B11.2, ZK686.3, vtip-1
